GO term: fusion of sperm to egg plasma membrane involved in single fertilization
Species: Rattus norvegicus
Database: Gene Ontology annotations
Description: The binding and fusion of a sperm, with the plasma membrane of the oocyte as part of the process of single fertilization. In sperm with flagella, binding occurs at the posterior (post-acrosomal) region of the sperm head.
Identifier: GO:0007342
Parent terms: is a cellular process involved in reproduction in multicellular organism; part of single fertilization
Aspect: biological process
Evidence codes: IBA biological aspect of ancestor; IEA electronic annotation; IMP mutant phenotype; ISO sequence orthology; ISS sequence or structural similarity; TAS traceable author statement

Genes annotated directly (24):
- Lyzl4 (lysozyme-like 4): involved in, IBA
- Eqtn (equatorin): acts upstream of or within, ISO | involved in, IEA; IBA
- Dcst1 (DC-STAMP domain containing 1): acts upstream of or within, ISO | involved in, ISO
- Fimp1 (fertilization-influencing membrane protein 1): involved in, IEA; ISO
- Spaca3 (sperm acrosome associated 3): involved in, IBA; IEA; ISO
- Tpst2 (tyrosylprotein sulfotransferase 2): acts upstream of or within, ISO
- Dcst2 (DC-STAMP domain containing 2): acts upstream of or within, ISO | involved in, ISO
- Tmem95 (transmembrane protein 95): involved in, IEA; IBA; ISO
- Spata46 (spermatogenesis associated 46): involved in, IEA; ISO
- Wdr54 (WD repeat domain 54): involved in, IMP PMID:37951137
- Sppl2c (signal peptide peptidase like 2C): involved in, ISO
- Izumo1 (izumo sperm-oocyte fusion 1): involved in, IEA; ISS; IBA; ISO
- Catsper1 (cation channel, sperm associated 1): acts upstream of or within, ISO
- Spaca5 (sperm acrosome associated 5): involved in, IBA
- Spesp1 (sperm equatorial segment protein 1): acts upstream of or within, ISO | involved in, IEA; IBA
- Spam1 (sperm adhesion molecule 1): involved in, TAS PMID:8914077; IEA
- Hyal5 (hyaluronoglucosaminidase 5): involved in, IEA
- Frey1 (Frey regulator of sperm-oocyte fusion 1): acts upstream of or within, ISO | involved in, IBA; IEA; ISO
- Spaca6 (sperm acrosome associated 6): acts upstream of or within, ISO | involved in, IEA; ISO
- Lyzl6 (lysozyme-like 6): involved in, IBA; ISO
- Cd9 (CD9 molecule): involved in, ISS; IEA; ISO
- Sofu1 (sperm-oocyte fusion factor 1): involved in, IEA; ISO
- Glipr1l1 (GLIPR1 like 1): involved in, ISO
- Izumo1r (IZUMO1 receptor, JUNO): involved in, ISS; IBA; IEA; ISO

Shown not to apply (1):
- Itga3 (integrin subunit alpha 3): acts upstream of or within, ISO
